Organism: Danio rerio
Source: FishEnrichr library Phenotype GeneRIF Predicted zscore
Set type: genes predicted for the term from their co-expression with genes already linked to it

Genes (64):
lamb1a, opn1sw2, met, opn1lw2, col4a5, yap1, nme2a, plin6, myo1b, cdh2, rho, gspt1l, pax6b, six6b, fzd7a, vsx1, tbx2a, vangl2, rbp3, wnt5b, bdh2, znf503, col18a1a, amotl2a, ajuba,
sdc2, ybx1, cdon, sox5, dcaf7, hs3st3l, nog1, foxd3, ephb4b, fgf10a, boc, ewsr1a, rax, crabp2b, ndrg1b, calb2b, vsx2, gpc4, pax7b, igf2bp1, tfap2a, pard6gb, akt2, lfng, elovl4b,
hmx1, pcdh18b, bace2, cep290, isl2a, fezf2, pes1, gbx2, six3b, jam3b, tfap2c, smo, smarca4a, prnpa

Gene set: UV sensitive photoreceptor cell
